# SUMO E3 ligases SUMOylate target proteins

Organism: Rattus norvegicus
Source: Reactome, Enrichment Map gene sets
Note: members projected from human orthologs

Genes (146):
- Aaas (aladin WD repeat nucleoporin)
- Ar (androgen receptor)
- Aurkb (aurora kinase B)
- Birc5 (baculoviral IAP repeat-containing 5)
- Blm (BLM RecQ like helicase)
- Bmi1 (BMI1 proto-oncogene, polycomb ring finger)
- Brca1 (BRCA1, DNA repair associated)
- Casp8ap2 (caspase 8 associated protein 2)
- Cbx2 (chromobox 2)
- Cbx4 (chromobox 4)
- Cbx8 (chromobox 8)
- Cdca8 (cell division cycle associated 8)
- Cetn2 (centrin 2)
- Ctbp1 (C-terminal binding protein 1)
- Daxx (death-domain associated protein)
- Ddx17 (DEAD-box helicase 17)
- Ddx5 (DEAD-box helicase 5)
- Dnmt1 (DNA methyltransferase 1)
- Dnmt3b (DNA methyltransferase 3 beta)
- Eid3 (EP300 interacting inhibitor of differentiation 3)
- Ep300 (EP300 lysine acetyltransferase)
- Esr1 (estrogen receptor 1)
- Foxl2 (forkhead box L2)
- H4c1 (H4 clustered histone 1)
- Hdac1 (histone deacetylase 1)
- Hdac2 (histone deacetylase 2)
- Hdac4 (histone deacetylase 4)
- Herc2 (HECT and RLD domain containing E3 ubiquitin protein ligase 2)
- Hic1 (HIC ZBTB transcriptional repressor 1)
- Hnrnpc (heterogeneous nuclear ribonucleoprotein C)
- Hnrnpk (heterogeneous nuclear ribonucleoprotein K)
- Ikbke (inhibitor of nuclear factor kappa B kinase subunit epsilon)
- Ikbkg (inhibitor of nuclear factor kappa B kinase regulatory subunit gamma)
- Incenp (inner centromere protein)
- Ing2 (inhibitor of growth family, member 2)
- L3mbtl2 (L3MBTL histone methyl-lysine binding protein 2)
- Mageb10 (MAGE family member B10)
- Mbd1 (methyl-CpG binding domain protein 1)
- Mdc1 (mediator of DNA damage checkpoint 1)
- Mdm2 (MDM2 proto-oncogene)
- Mitf (melanocyte inducing transcription factor)
- Mrtfa (myocardin related transcription factor A)
- Mta1 (metastasis associated 1)
- Ncoa1 (nuclear receptor coactivator 1)
- Ndc1 (NDC1 transmembrane nucleoporin)
- Nfkb2 (nuclear factor kappa B subunit 2)
- Nfkbia (NFKB inhibitor alpha)
- Nop58 (NOP58 ribonucleoprotein)
- Npm1 (nucleophosmin 1)
- Nr1h2 (nuclear receptor subfamily 1, group H, member 2)
- Nr1h3 (nuclear receptor subfamily 1, group H, member 3)
- Nr1h4 (nuclear receptor subfamily 1, group H, member 4)
- Nr1i2 (nuclear receptor subfamily 1, group I, member 2)
- Nr3c1 (nuclear receptor subfamily 3, group C, member 1)
- Nr3c2 (nuclear receptor subfamily 3, group C, member 2)
- Nr5a1 (nuclear receptor subfamily 5, group A, member 1)
- Nr5a2 (nuclear receptor subfamily 5, group A, member 2)
- Nrip1 (nuclear receptor interacting protein 1)
- Nsmce1 (NSE1 component of SMC5/6 complex)
- Nsmce2 (NSE2 SUMO ligase component of SMC5/6 complex)
- Nsmce4a (NSE4A component of SMC5/6 complex)
- Nup107 (nucleoporin 107)
- Nup133 (nucleoporin 133)
- Nup153 (nucleoporin 153)
- Nup155 (nucleoporin 155)
- Nup160 (nucleoporin 160)
- Nup188 (nucleoporin 188)
- Nup205 (nucleoporin 205)
- Nup210 (nucleoporin 210)
- Nup214 (nucleoporin 214)
- Nup35 (nucleoporin 35)
- Nup37 (nucleoporin 37)
- Nup42 (nucleoporin 42)
- Nup43 (nucleoporin 43)
- Nup50 (nucleoporin 50)
- Nup54 (nucleoporin 54)
- Nup58 (nucleoporin 58)
- Nup62 (nucleoporin 62)
- Nup85 (nucleoporin 85)
- Nup88 (nucleoporin 88)
- Nup93 (nucleoporin 93)
- Nup98 (nucleoporin 98 and 96 precursor)
- Park7 (Parkinsonism associated deglycase)
- Parp1 (poly (ADP-ribose) polymerase 1)
- Pcgf2 (polycomb group ring finger 2)
- Pcna (proliferating cell nuclear antigen)
- Pgr (progesterone receptor)
- Phc1 (polyhomeotic homolog 1)
- Phc2 (polyhomeotic homolog 2)
- Phc3 (polyhomeotic homolog 3)
- Pias1 (protein inhibitor of activated STAT, 1)
- Pias2 (protein inhibitor of activated STAT, 2)
- Pias3 (protein inhibitor of activated STAT, 3)
- Pias4 (protein inhibitor of activated STAT, 4)
- Pml (PML nuclear body scaffold)
- Pom121 (POM121 transmembrane nucleoporin)
- Ppara (peroxisome proliferator activated receptor alpha)
- Rad21 (RAD21 cohesin complex component)
- Rad52 (RAD52 DNA repair protein)
- Rae1 (ribonucleic acid export 1)
- Ranbp2 (RAN binding protein 2)
- Rangap1 (RAN GTPase activating protein 1)
- Rara (retinoic acid receptor, alpha)
- Rela (RELA proto-oncogene, NF-kB subunit)
- Ring1 (ring finger protein 1)
- Rnf168 (ring finger protein 168)
- Rnf2 (ring finger protein 2)
- Rora (RAR-related orphan receptor A)
- Rpa1 (replication protein A1)
- Rxra (retinoid X receptor alpha)
- Safb (scaffold attachment factor B)
- Satb1 (SATB homeobox 1)
- Satb2 (SATB homeobox 2)
- Scml2 (Scm polycomb group protein like 2)
- Sec13 (SEC13, nuclear pore and COPII component)
- Sin3a (SIN3 transcription regulator family member A)
- Smc1a (structural maintenance of chromosomes 1A)
- Smc3 (structural maintenance of chromosomes 3)
- Smc5 (structural maintenance of chromosomes 5)
- Smc6 (structural maintenance of chromosomes 6)
- Sp100 (SP100 nuclear body protein)
- Sp3 (Sp3 transcription factor)
- Stag1 (STAG1 cohesin complex component)
- Stag2 (STAG2 cohesin complex component)
- Sumo1 (small ubiquitin-like modifier 1)
- Sumo2 (small ubiquitin-like modifier 2)
- Sumo3 (small ubiquitin-like modifier 3)
- Suz12 (SUZ12 polycomb repressive complex 2 subunit)
- Tdg (thymine-DNA glycosylase)
- Tfap2c (transcription factor AP-2 gamma)
- Thra (thyroid hormone receptor alpha)
- Thrb (thyroid hormone receptor beta)
- Top1 (DNA topoisomerase I)
- Top2a (DNA topoisomerase II alpha)
- Top2b (DNA topoisomerase II beta)
- Topors (TOP1 binding arginine/serine rich protein, E3 ubiquitin ligase)
- Tp53bp1 (tumor protein p53 binding protein 1)
- Tpr (translocated promoter region, nuclear basket protein)
- Trim27 (tripartite motif-containing 27)
- Ube2i (ubiquitin-conjugating enzyme E2I)
- Uhrf2 (ubiquitin like with PHD and ring finger domains 2)
- Vdr (vitamin D receptor)
- Vhl (von Hippel-Lindau tumor suppressor)
- Xpc (XPC complex subunit, DNA damage recognition and repair factor)
- Xrcc4 (X-ray repair cross complementing 4)
- Zbtb35 (zinc finger and BTB domain containing 35)

Identifier: 10186255
